# PMC8860811-10519 2021 10097 MOESM1 ESM.xlsx-Supplementary Table3 Up downDEG-Unnamed 7

Organism: Homo sapiens
Source: Enrichr library Rummagene signatures
Set type: gene sets mined from supplementary tables of open-access papers
Resource: https://rummagene.com/

Labelled up (188):
DAW1, AQP4, ABCA1, GSTA3, SIX2, ZIC1, TMEM196, THBS2, ADD3, OSR1, NKD1, PSAT1, COCH, ANXA2, RASL12, CD9, EFEMP1, DSC2, PRELP, KLHL25, ROBO1, AQP1, ISLR, DCN, FOXC2,
ANXA2P2, THSD4, ASIP, KRT8, WNT6, TSKU, SFRP5, KANK2, KRT81, PLPP3, GSTA2, CLEC3B, PAMR1, RYR1, TP53I11, ID4, ANGPT4, MGP, CPNE5, ALCAM, COL8A1, FZD7, BFSP2, FBLN2, CTNNAL1,
FN1, SEMA3B, AIFM3, OTOR, CHDH, NUPR1, FAM229A, VIM, CRISPLD1, KCNG2, TRIL, STRA6, AEBP1, RAMP2, ADGRA2, GJB6, KLK10, C1QL3, CDH1, SOWAHA, KIAA1755, MSLN, CRABP2, MDFI, SLC13A4,
ZIC2, CFAP300, LAMB1, CRABP1, POSTN, RARRES2, FABP5P3, COLEC12, MCUB, PDE6A, MMP14, FBLN1, BMP5, OSGIN1, WDR86, PI16, HACD4, TNC, CCDC190, COL1A2, TM4SF1, THBD, CRIM1, DDAH2, ZFP36L1,
IGF2, DSEL, TSPO, HES5, GASK1A, FIBCD1, BMP4, MYL9, CDKN1C, DSP, FRZB, SLC26A2, SLC16A9, CCN3, ITGB4, DAB2, SFRP4, C8G, IGFBP5, MLC1, RASSF2, ALDH1A2, CALB2, FABP5, KLHDC8B,
MDFIC, KRT19, TBX18, CXCL12, KCNG1, CPXM2, CYP26B1, EFNB1, ROR2, TGM2, KLF2, LGALS1, ID3, SFRP1, ELN, GSTA5, COL3A1, TNNI1, COL1A1, CRISPLD2, COL8A2, EPHX2, HTR2C, CHRDL1, ALDH1A3,
TOM1L1, SHISA3, TXNIP, SLC22A1, IGFBP4, SVIL, SERPING1, GJA1, ASS1, SPARC, MMP2, BMP6, CAPN6, GSTA1, C1S, SLC6A13, CEMIP, ID1, LOXL1, EMP3, NGFR, PROS1, C1QL2, TIMP3, DACT2,
GSTT1, NID1, NEURL1B, KLF5, SLC5A5, BGN, APLNR, FMOD, SCARA5, EMP1, MSX1, LRRC10B, SHROOM3

Study: PMC8860811
